Set: T-24_cell
Species: Homo sapiens
Database: Enrichr library Jensen TISSUES
Set type: genes or proteins expressed in a tissue or cell type
Resource: http://tissues.jensenlab.org/

Genes (15):
- CASP3 (caspase 3)
- CASP9 (caspase 9)
- AKT1 (AKT serine/threonine kinase 1)
- TP53 (tumor protein p53)
- GPKOW (G-patch domain and KOW motifs)
- HSA-MIR-518C-5P
- ELAVL3 (ELAV like RNA binding protein 3)
- ANXA5 (annexin A5)
- CCDC18 (coiled-coil domain containing 18)
- CDH1 (cadherin 1)
- HSA-MIR-29B-1-5P
- DCAF11 (DDB1 and CUL4 associated factor 11)
- CMTM8 (CKLF like MARVEL transmembrane domain containing 8)
- HRAS (HRas proto-oncogene, GTPase)
- HSA-MIR-490-5P
